GO term: histone H2BS36 kinase activity
Species: Mus musculus
Database: Gene Ontology annotations
Description: Catalysis of the reaction: histone H2B-serine (position 36) + ATP = histone H2B-phosphoserine (position 36) + ADP. This reaction is the addition of a phosphate group to the serine residue at position 36 of histone H2B.
Identifier: GO:0140823
Synonyms: histone H2B-S36 kinase activity; histone kinase activity (H2B-S36 specific)
Parent terms: is a protein serine/threonine kinase activity; is a histone H2B kinase activity
Aspect: molecular function
Evidence codes: IDA direct assay; IEA electronic annotation

Genes annotated directly (2):
- Prkaa1 (protein kinase, AMP-activated, alpha 1 catalytic subunit): enables, IDA PMID:20647423; IDA (occurs in chromatin) PMID:32822587; IEA
- Prkaa2 (protein kinase, AMP-activated, alpha 2 catalytic subunit): enables, IDA PMID:20647423; IEA
